# CALCOCO1

Organism: Homo sapiens
Source: Enrichr library BioPlex 2017
Set type: proteins that physically interact with the named protein or belong to its complex
Resource: http://bioplex.hms.harvard.edu/

Genes (10):
- TXLNB (taxilin beta)
- AP2M1 (adaptor related protein complex 2 subunit mu 1)
- TPM3 (tropomyosin 3)
- BFSP2 (beaded filament structural protein 2)
- CA10 (carbonic anhydrase 10 (inactive))
- MAFF (MAF bZIP transcription factor F)
- RABGGTB (Rab geranylgeranyltransferase subunit beta)
- AURKA (aurora kinase A)
- FOSL2 (FOS like 2, AP-1 transcription factor subunit)
- RALBP1 (ralA binding protein 1)
